Organism: Xenopus tropicalis
Source: Alliance of Genome Resources disease annotations
Evidence codes: IEA electronic annotation

Associated genes (2):
- duox1 (dual oxidase 1): implicated via orthology, IEA based on DUOX2 (Hsa)
- duox2 (dual oxidase 2): implicated via orthology, IEA based on DUOX2 (Hsa)

Disease: thyroid dyshormonogenesis 6
A familial thyroid dyshormonogenesis that has material basis in homozygous or compound heterozygous mutation in DUOX2 on chromosome 15q21.1.
Identifier: DOID:0112189
Synonyms: congenital hypothyroidism due to dyshormonogenesis 6; DUOX2-RELATED CONDITION; DUOX2-RELATED DISORDERS; genetic defect in thyroid hormonogenesis 6; TDH6
Parent terms: is a autosomal recessive disease; is a familial thyroid dyshormonogenesis
